Organism: Homo sapiens
Source: Harmonizome dataset DISEASES Text-mining Gene-Disease Association Evidence Scores
Set type: disease
Association: gene-disease associations from automated text-mining of biomedical literature
Measurement: association by text-mining

Genes (321):
TP53, GGNBP2, PCNA, SERPIND1, BIRC5, CCND1, PDPN, EGFR, CAMSAP1, MYCT1, MIS18BP1, NBL1, TFG, CDH1, CDKN2A, DHRS11, STOML2, DCUN1D5, MMP2, BCL2, GSTT4, GSTT1, RPL24, VEGFC, EIF4E,
GALNT7, SKP2, MIR93, ZNF706, CD82, FHIT, PROM1, MKI67, ZFX, GSTM1, PTEN, GSTM3, MIR21, FOXN3, CTSD, TERT, CD44, ASAP1, BAX, HIF1A, SLC2A1, MMP9, ENG, TCHP, BRMS1,
BRMS1L, TAP1, LCE3D, RPL31, SH3GL2, ECM1, PTGS2, BMI1, TGM3, ZMYND11, PRR20C, PRR20E, CALML3, COPS5, S100A2, KIF14, PRR20A, FSCN3, STAT3, EGFL7, ILK, MIR203A, CHSY3, STK17A, PSME2,
FLT4, FSCN2, VEGFA, ELAVL1, ACAN, PLAU, UBE2D3, CASP3, MCM7, ZNF135, LY6D, CD200R1, LYVE1, LGALS8, CHD5, CYP1A1, IFNA17, MDM2, DKKL1, MTDH, GSTA3, VCAN, GSTA2, GSTA4, CASP9,
GSTA1, CD6, NUCLEOLIN, MCM2, CDK2, HMGB1, FSCN1, PCDH17, TIMP1, MET, ANG, KRT13, S100A3, ITGA8, MYC, BCAR3, RHOQ, CNDP2, DCN, S100A11, BSG, CCL19, CHFR, MAGEA9B, MAGEA9,
EZR, KRT31, EIF4G1, RPE, RBP1, TSPO, GSTM4, MMP1, SERPINB3, EPHX1, MAL, IFNA21, GPR176, LVRN, ITGAV, SSNA1, NAT2, SERPINB4, TADA3, CYP2D7, SP140, ANXA5, PAG1, EMILIN1, MTOR,
AHNAK, RARB, CYP2D6, ULBP3, ERBB2, BLOC1S4, USP22, DAPK1, CD83, CCL21, CA9, PCCA, MTA1, PFDN4, OR10R2, CCR6, CCR7, ADAM12, GCAT, RHOB, RUNX3, MUS81, CD200, HBA1, CDKN1B,
CDKN2B, OGN, STC2, MMP14, HGF, CYP2E1, S100A4, MFAP2, MCM4, ACOT13, HBA2, TIMP2, CTCF, SOCS1, ENTPD5, S100A8, PLAGL2, S100A7, PPP2R2B, MT1E, CTNNA2, BAG1, CCL20, RPL22, LGALS3,
CA1, TRAF3, BMF, HLA-A, FOXM1, HPGDS, MMP15, NDRG1, AMY1B, AMY1C, AMY1A, HDAC6, IRF6, UBE2D2, ACTB, SOX2, PTK6, ITGB1, DUSP4, MMP12, CD109, HTATIP2, TMPRSS13, CD2BP2, PDCD4,
CXCR4, CAPN10, CD34, PAK4, IFNA2, DNTT, BNIP3, HLA-C, CD4, FOXP3, TFPI, CHST3, ACTG1, KRT8, ADH1B, TENM1, AURKA, SENP1, MMP20, CCNG2, SERPINB1, KRT4, RNF34, PSMB4, CSTB,
PLCG2, ATM, AQP1, PDCD5, TGFB1, ZYX, HSPA4, CTNNA3, XRCC1, AKT1, PCDH11Y, MCM3, PPFIA1, UHRF1, OXA1L, CTCFL, A4GALT, HRAS, BCL2L1, GP5, NME2, BTG2, MIR10A, SATB2, COL4A2,
ITGB8, ERBB3, NME1, CCNG1, PRKCZ, ABCG2, ADCY6, PCDH11X, RERE, MLH1, ING1, CNN1, TAGLN, MLH3, MIR19A, CCNB1, ZFY, PXN, POLDIP3, MYBPC1, MST1, SATB1, INPPL1, TAPBP, MGMT,
BUB1, PLK2, KLK11, GSTM2, MAPK3, PPM1D, SPAM1, ARHGAP1, BST2, CCND3, IGFBP7, ADAMTS1, OR6B2, ENDOG, KLK4, CCNA1, STC1, AIFM1, CFL1, KRT9, BIRC7

Gene set: laryngeal carcinoma
A larynx cancer that has_material_basis_in epithelial cells. (Human Disease Ontology, DOID_2600)
